Gene list: cerebellum vasculature development (GO:0061300)
Species: Danio rerio
Database: FishEnrichr library GO Biological Process 2018
Set type: genes annotated to a Gene Ontology biological process

Genes (10):
foxc1b, eef2k, cdh5, foxc1a, nrp1b, smpd3, pdgfra, slc2a1a, pdgfrb, vegfba
